# PMC4636226-pone.0141171.s004.xls-Genes UP mRNA-Unnamed 26

Organism: Homo sapiens
Source: Enrichr library Rummagene signatures
Set type: gene sets mined from supplementary tables of open-access papers
Resource: https://rummagene.com/

Labelled up (147):
ANTKMT APOBEC3B APOBEC3D APOBEC3F APOBEC3G APOBEC3H ATP5MF ATP5MK ATP5PF B3GNT2 BST2 CD38 CD69 CD8A CD8B CD8B2 CHST12 CKLF CKS2 CMC1 CMPK2 COX7A2 COX7A2P2 CRELD2 CSRNP1
CST7 CTSW CXXC5 DDIT4 DHFR DHFR2 DNAJB11 DNAJC1 DUSP1 DUSP2 DUSP5 DYNLL1 EAF2 ENO3 FABP5 FABP5P3 FBXO6 FCRL3 FCRL5 FCRL6 FKBP11 FKBP2 FOS GZMA GZMB
GZMH GZMK GZMM H1-2 HBE1 HSP90B1 HSP90B2P ID2 IDH2 IFI27 IFI27L1 IFI27L2 IFI35 IFI44L IGLL1 IGLL5 IMMP1L ISG15 ISG20 ITM2C JCHAIN JUN JUNB LAG3 LAMP3
MCM4 MIF MX1 MX2 MXRA7 MYDGF MYL6B MZB1 NAA38 NDUFB6 NDUFS6 NFIL3 NKG7 NME1 NME1-NME2 NME2 NME2P1 NQO2 NUDT1 NUDT2 OASL OSM P2RX5 PATL2 PDLIM1
PHPT1 PLPP5 PLSCR1 PMAIP1 PPIB PPP1R15A PRDX4 PRDX5 PRSS23 PTGER4 PTMS PTTG1 PTTG2 PTTG3P RGS1 RHOB ROMO1 RRM2 SCAND1 SDF2L1 SEC11C SELENOH SGK1 SKA2 SLAMF7
SNRNP25 SOCS1 SOCS3 SPATS2L SPCS2 SSR3 STT3A SUB1 TCL1A TENT5C TIGIT TMEM208 TUBB4B TXNDC15 TXNDC17 TXNDC5 TXNRD2 UBE2S UQCRQ USP18 USP41P ZCRB1

Study: PMC4636226
